Organism: Homo sapiens
Source: Harmonizome dataset ENCODE Transcription Factor Binding Site Profiles (part 3 of 3)
Set type: transcription factor binding site profile
Association: gene-transcription factor binding site profile associations by binding of transcription factor near transcription start site of gene in cell line
Measurement: transcription factor DNA-binding by ChIP-seq

Genes, continued:
PRKY, PRLHR, PRLR, PRMT1, PRMT2, PRMT2IP, PRMT3, PRMT5, PRMT7, PRND, PRNP, PRNT, PROB1, PROC, PROCA1, PRODH2, PROKR1, PRORP, PROS1, PROX1, PROZ, PRP4K, PRPF18, PRPF38A, PRPF38B,
PRPF4, PRPF40A, PRPF40B, PRPF6, PRPH, PRPS1, PRR14, PRR14L, PRR15, PRR18, PRR23B, PRR5, PRR5-ARHGAP8, PRR7, PRRC2C, PRRT1, PRRT4, PRSS12, PRSS22, PRSS30P, PRSS35, PRSS48, PRSS50, PRSS56, PRUNE1,
PSAT1, PSCA, PSD3, PSD4, PSENEN, PSG1, PSG10P, PSG11, PSG2, PSG3, PSG4, PSG5, PSG6, PSG7, PSG8, PSG9, PSMA1, PSMA7, PSMB11, PSMB4, PSMB5, PSMB7, PSMB8, PSMC3IP, PSMC4,
PSMC5, PSMD1, PSMD11, PSMD14, PSMD3, PSMD5, PSMD6, PSMD8, PSMD9, PSMF1, PSMG2, PSMG3, PSMG4, PSORS1C2, PSRC1, PSTK, PSTPIP2, PTBP3, PTCD2, PTCD3, PTDSS2, PTEN, PTGDS, PTGER1, PTGR1,
PTGR3, PTH2, PTH2R, PTK6, PTK7, PTMA, PTMS, PTP4A1, PTP4A2, PTPA, PTPN11, PTPN14, PTPN18, PTPN6, PTPN9, PTPRA, PTPRCAP, PTPRD, PTPRE, PTPRF, PTPRK, PTPRM, PTPRN2, PTPRT, PTPRU,
PTRHD1, PTTG1IP, PUDP, PUM2, PURA, PUS10, PUS7L, PUSL1, PVRIG, PWWP2A, PXDC1, PXDNL, PXN, PXT1, PXYLP1, PYCR3, PYGB, PYGL, PYGO2, PYM1, PYROXD1, PZP, QDPR, QPCT, QPCTL,
QRFP, QRICH1, QSER1, QTRT1, R3HCC1, R3HDM1, R3HDML, RAB11A, RAB11FIP3, RAB12, RAB13, RAB14, RAB18, RAB1A, RAB1B, RAB21, RAB23, RAB27A, RAB2B, RAB30, RAB32, RAB33B, RAB3A, RAB3IP, RAB40C,
RAB43, RAB4B, RAB4B-EGLN2, RAB5IF, RAB6A, RAB8A, RAB8B, RAB9A, RABAC1, RABEPK, RABGEF1, RABGGTA, RABIF, RAC3, RACK1, RAD1, RAD17, RAD21L1, RAD51, RAD51C, RAD51D, RAD51L3-RFFL, RAD52, RAD54B, RAD54L,
RADIL, RAI1, RAI14, RALB, RALBP1, RALGAPA1, RALGAPB, RALGDS, RALYL, RAMP1, RAN, RANBP1, RANBP10, RANGAP1, RAP1GAP, RAP2A, RAP2C, RAPGEF3, RAPGEF6, RARS1, RASAL1, RASAL2, RASD1, RASGEF1A, RASGEF1B,
RASGEF1C, RASGRP1, RASGRP2, RASIP1, RASL10A, RASL11A, RASSF3, RASSF5, RASSF6, RASSF7, RAVER1, RAVER2, RB1CC1, RBBP5, RBBP6, RBCK1, RBFA, RBFOX2, RBIS, RBKS, RBL1, RBM10, RBM12, RBM15, RBM15B,
RBM17, RBM18, RBM19, RBM22, RBM24, RBM25, RBM3, RBM38, RBM39, RBM4, RBM45, RBM46, RBM48, RBM4B, RBM8A, RBMS3, RBP5, RBPJL, RCAN2, RCCD1, RCHY1, RCOR1, RCOR2, RCOR3, RCVRN,
RDH10, RDH5, RECQL4, REEP4, REEP5, RELCH, RELL2, RELN, RELT, REM2, REPS1, RERG, RET, RETREG2, RETREG3, REV1, REV3L, REX1BD, REXO1, REXO2, RFC1, RFESD, RFFL, RFK, RFLNA,
RFPL2, RFPL3, RFT1, RFTN1, RFX7, RFXAP, RGCC, RGL2, RGMA, RGMB, RGPD5, RGPD8, RGS10, RGS2, RGS20, RGS3, RGS4, RGS6, RGS7BP, RGS9, RHBDD2, RHBDL2, RHBDL3, RHCG, RHEB,
RHEBL1, RHOA, RHOBTB3, RHOC, RHOF, RHOG, RHOJ, RHOQ, RHOT1, RHOT2, RHOV, RICTOR, RIDA, RIF1, RIGI, RILP, RILPL1, RILPL2, RIMS3, RIN1, RIN2, RINL, RINT1, RIOK1, RIOK2,
RIPK4, RIPOR3, RIT1, RLF, RMC1, RMDN1, RMI1, RMRP, RNASE4, RNASE7, RNASE8, RND2, RND3, RNF122, RNF123, RNF125, RNF126, RNF128, RNF139, RNF141, RNF144A, RNF146, RNF149, RNF150, RNF207,
RNF214, RNF215, RNF216, RNF216P1, RNF224, RNF24, RNF38, RNF39, RNF41, RNF43, RNF44, RNF6, RNF7, RNLS, RNPEP, RNU11, RNU12, RNU4ATAC, RNU5D-1, RNU5E-1, ROBO2, ROBO3, ROBO4, ROCK1P1, ROM1,
ROMO1, ROR1, ROR2, RORC, RP9, RP9P, RPAP2, RPAP3, RPGR, RPGRIP1L, RPH3AL, RPIA, RPL10, RPL10A, RPL10L, RPL11, RPL15, RPL18A, RPL22L1, RPL23A, RPL23AP82, RPL24, RPL26, RPL26L1, RPL27,
RPL29, RPL32, RPL32P3, RPL35, RPL36, RPL36A, RPL36A-HNRNPH2, RPL36AL, RPL38, RPL39, RPL39L, RPL41, RPL5, RPL7, RPL7L1, RPL9, RPLP0, RPLP2, RPN2, RPP14, RPP25, RPP25L, RPP30, RPP40, RPPH1,
RPRM, RPRML, RPS14, RPS15, RPS19, RPS19BP1, RPS20, RPS21, RPS25, RPS26, RPS27, RPS27L, RPS28, RPS29, RPS3, RPS3A, RPS4X, RPS4Y1, RPS5, RPS6KA1, RPS6KB1, RPS7P5, RPSA, RRAD, RRAGA,
RRAGB, RRBP1, RREB1, RRH, RRM1, RRM2, RRP1, RRP12, RRP8, RRP9, RRS1, RSAD1, RSBN1, RSF1, RSKR, RSL24D1, RSPH3, RSPH4A, RSPH6A, RSRP1, RTCB, RTKN, RTL10, RTL9, RTN3,
RTN4R, RTN4RL1, RTN4RL2, RTP3, RUBCN, RUFY2, RUFY4, RUNDC1, RUSC1-AS1, RUSC2, RUVBL2, RWDD3, RWDD4, RXFP3, RYBP, RYR2, RYR3, S100A1, S100A14, S100A16, S100A3, S100A4, S100PBP, SAA3P, SAAL1,
SACK1D, SACK1H, SACM1L, SAE1, SALL1, SAMD1, SAMD10, SAMD15, SAMD3, SAMD4B, SAMD5, SAP25, SAPCD2, SAR1B, SARAF, SARM1, SARS2, SART3, SASH1, SASS6, SAT1, SATB2, SATL1, SAV1, SAXO4,
SAXO5, SAXO6, SAYSD1, SBDS, SBDSP1, SBF1, SBK2, SCAF11, SCAF4, SCAF8, SCAI, SCAMP1, SCAMP3, SCAMP5, SCAND1, SCAND3, SCAP, SCARA5, SCARF2, SCARNA11, SCARNA16, SCARNA2, SCARNA20, SCFD1, SCG2,
SCGB1C1, SCGB1D2, SCGB2A1, SCGB2A2, SCMH1, SCML1, SCML2, SCN2A, SCN3A, SCN5A, SCN8A, SCN9A, SCNN1A, SCNN1G, SCO1, SCO2, SCRIB, SCRN2, SCUBE2, SDC1, SDC2, SDCBP2, SDF2L1, SDF4, SDHA,
SDHAF2, SDHAF3, SDHAP3, SDHC, SDHD, SDK1, SDK2, SDR39U1, SEBOX, SEC11C, SEC13, SEC14L1, SEC14L5, SEC22C, SEC23A, SEC24B, SEC24B-AS1, SEC31A, SEC31B, SEC61A2, SEC61B, SEC62, SECISBP2, SECISBP2L, SECTM1,
SEH1L, SEL1L3, SELENOM, SELENOS, SELENOT, SELENOV, SELL, SEMA3C, SEMA3F, SEMA3G, SEMA4B, SEMA4C, SEMA4G, SEMA5A, SEMA5B, SEMA6A, SEMA6B, SENP3, SENP3-EIF4A1, SEPHS2, SEPT5-GP1BB, SEPTIN10, SEPTIN11, SEPTIN12, SEPTIN2,
SEPTIN4, SEPTIN6, SEPTIN7, SEPTIN8, SEPTIN9, SERF2, SERHL2, SERINC3, SERPINA11, SERPINA5, SERPINA7, SERPINB1, SERPINB9, SERPIND1, SERPINE1, SERPINE2, SERTAD1, SERTAD2, SERTAD3, SESN1, SETBP1, SETD1A, SETD2, SETD3, SETDB1,
SETDB2, SEZ6L2, SF1, SF3A2, SF3A3, SFI1, SFN, SFR1, SFRP4, SFT2D3, SFTPA1, SFTPA2, SFXN2, SFXN3, SFXN5, SGCE, SGCZ, SGF29, SGMS1, SGO2, SGPL1, SGPP1, SGSM2, SGTA, SH2B1,
SH2B3, SH2D3A, SH2D3C, SH2D4A, SH2D5, SH2D6, SH3BGR, SH3BGRL3, SH3BP1, SH3BP5L, SH3GL1, SH3GLB1, SH3GLB2, SH3KBP1, SH3PXD2A, SH3RF3, SH3YL1, SHARPIN, SHBG, SHC1, SHC4, SHCBP1, SHMT1, SHOC2, SHROOM1,
SHTN1, SIAH2, SIDT1, SIGIRR, SIGLECL1, SIK1, SIK2, SIK3, SIKE1, SIPA1, SIPA1L3, SIRAL2, SIRT4, SIRT5, SIX1, SIX5, SKIC3, SKIDA1, SKIL, SKP1, SLAIN2, SLC11A2, SLC12A4, SLC12A5, SLC12A9,
SLC13A2, SLC13A5, SLC14A1, SLC14A2, SLC15A4, SLC16A1, SLC16A14, SLC16A2, SLC16A3, SLC16A5, SLC16A6, SLC16A9, SLC17A1, SLC17A5, SLC17A9, SLC18A1, SLC18B1, SLC19A2, SLC1A4, SLC20A1, SLC22A11, SLC22A17, SLC22A23, SLC22A25, SLC22A3,
SLC22A31, SLC22A4, SLC22A7, SLC22A8, SLC23A2, SLC23A3, SLC25A1, SLC25A10, SLC25A15, SLC25A17, SLC25A18, SLC25A19, SLC25A20, SLC25A21, SLC25A22, SLC25A23, SLC25A29, SLC25A30, SLC25A32, SLC25A34, SLC25A37, SLC25A38, SLC25A4, SLC25A42, SLC25A44,
SLC25A45, SLC25A48, SLC25A5, SLC25A5-AS1, SLC25A51, SLC26A2, SLC26A5, SLC26A6, SLC27A2, SLC27A4, SLC28A1, SLC28A2, SLC29A3, SLC2A10, SLC2A11, SLC2A13, SLC2A3, SLC2A4, SLC2A4RG, SLC2A8, SLC30A1, SLC30A10, SLC30A5, SLC30A9, SLC31A2,
SLC32A1, SLC33A1, SLC33A2, SLC34A1, SLC35A2, SLC35A3, SLC35B1, SLC35B2, SLC35B4, SLC35E4, SLC35F1, SLC35G2, SLC36A1, SLC36A4, SLC37A2, SLC37A4, SLC38A10, SLC38A2, SLC38A4, SLC38A5, SLC39A1, SLC39A10, SLC39A11, SLC39A13, SLC39A14,
SLC39A4, SLC39A5, SLC39A8, SLC43A2, SLC44A1, SLC44A3, SLC46A1, SLC48A1, SLC4A1, SLC4A1AP, SLC4A2, SLC4A3, SLC4A4, SLC4A8, SLC4A9, SLC50A1, SLC52A1, SLC52A3, SLC5A10, SLC5A11, SLC5A2, SLC5A3, SLC5A5, SLC60A2, SLC61A1,
SLC67A1-AS, SLC6A17, SLC6A4, SLC6A6, SLC6A8, SLC6A9, SLC7A2, SLC7A5P2, SLC7A6, SLC7A6OS, SLC7A7, SLC7A9, SLC9A1, SLC9A4, SLC9A5, SLC9A7, SLC9A8, SLC9B2, SLC9C1, SLC9D1, SLCO3A1, SLCO4C1, SLFN5, SLFNL1, SLIRP,
SLIRP-OT1, SLIT3, SLITRK5, SLMAP, SLTM, SLURP1, SMAD2, SMAD4, SMAD5, SMAD7, SMAGP, SMARCA1, SMARCC2, SMARCD1, SMC5, SMCO4, SMCR5, SMG1, SMG5, SMG7-AS1, SMIM11, SMIM12, SMIM13, SMIM29, SMIM3,
SMIM45, SMIM5, SMIM7, SMIM8, SMNDC1, SMOC1, SMPD2, SMPD4, SMPDL3A, SMS, SMTN, SMTNL2, SMUG1, SMYD3, SMYD5, SNAI1, SNAI2, SNAI3, SNAPC4, SNAPC5, SNAR-C3, SNAR-E, SNAR-F, SNAR-G1, SNAR-G2,
SNAR-H, SNAR-I, SND1, SNHG11, SNHG12, SNHG20, SNHG5, SNHG7, SNORA13, SNORA14A, SNORA16A, SNORA17A, SNORA17B, SNORA24, SNORA33, SNORA37, SNORA44, SNORA50C, SNORA52, SNORA6, SNORA60, SNORA61, SNORA65, SNORA70, SNORA71D,
SNORA71E, SNORA7A, SNORA80B, SNORA84, SNORC, SNORD100, SNORD101, SNORD104, SNORD111B, SNORD115-47, SNORD115-48, SNORD124, SNORD126, SNORD139, SNORD15A, SNORD19, SNORD1C, SNORD24, SNORD32A, SNORD33, SNORD34, SNORD35A, SNORD36A, SNORD36B, SNORD36C,
SNORD42A, SNORD42B, SNORD4A, SNORD4B, SNORD50A, SNORD50B, SNORD54, SNORD60, SNORD8, SNORD83A, SNORD83B, SNORD93, SNORD95, SNORD96A, SNRK, SNRNP200, SNRNP25, SNRPB2, SNRPC, SNRPD1, SNRPD2, SNRPE, SNRPF, SNRPG, SNTA1,
SNTB1, SNUPN, SNW1, SNX1, SNX10, SNX13, SNX15, SNX16, SNX17, SNX18, SNX2, SNX21, SNX29P1, SNX3, SNX30, SNX33, SNX5, SNX6, SOAT1, SOBP, SOCS1, SOCS2, SOCS3, SOD2, SOD3,
SOFU1, SOHLH1, SON, SORCS2, SORCS3, SORL1, SORT1, SOS1, SOST, SOWAHC, SOX12, SOX13, SOX18, SP1, SP140, SP5, SP8, SP9, SPACDR, SPAG1, SPAG4, SPAG8, SPAG9, SPART-AS1, SPAST,
SPATA13, SPATA2, SPATA20, SPATA24, SPATA2L, SPATA31E1, SPATA33, SPATA6L, SPATS2, SPATS2L, SPDEF, SPDL1, SPECC1, SPECC1L, SPEF1, SPEF2, SPEG, SPEN, SPEN-AS1, SPG11, SPG7, SPHK1, SPICE1, SPIDR, SPIN2B,
SPMIP4, SPMIP8, SPNS1, SPOCD1, SPOCK1, SPOPL, SPOUT1, SPP1, SPR, SPRED1, SPRR1B, SPRTN, SPRY1, SPRY2, SPRY4, SPRYD4, SPRYD7, SPSB2, SPSB4, SPTB, SPTBN1, SPTBN5, SPTLC2, SPTLC3, SPTSSB,
SQLE, SQOR, SQSTM1, SRBD1, SRC, SRCIN1, SRD5A3, SRF, SRGAP1, SRGAP3, SRP54, SRP9, SRPK2, SRPK3, SRPX, SRRM3, SRRM4, SRRM5, SRSF10, SRSF2, SRSF3, SRSF4, SRSF8, SRSF9, SRXN1,
SRY, SS18L1, SSBP1, SSBP4, SSH1, SSH2, SSNA1, SSR4, SSRP1, SSTR1, SSTR5, SSU72, SSX2IP, ST13, ST13P4, ST3GAL5, ST6GAL1, ST6GALNAC2, ST6GALNAC4, ST8SIA1, ST8SIA5, STAG1, STAG2, STAG3L4, STAM2,
STAMBP, STARD10, STARD3, STARD7, STAT1, STAT2, STAT6, STAU1, STAU2, STBD1, STC2, STEAP1, STEAP1B, STEAP2, STEAP3, STIM1, STIM2, STING1, STIP1, STK10, STK11, STK17A, STK25, STK26, STK3,
STK32B, STK38, STK38L, STK39, STK4, STK40, STKLD1, STMP1, STN1, STOML1, STOML2, STPG1, STPG2, STRA13, STRA8, STRIP2, STT3B, STUB1, STUM, STX10, STX11, STX16, STX16-NPEPL1, STX17, STX2,
STX3, STX8, STXBP3, STXBP4, STYK1, SUCLA2, SUCLG2, SUCO, SUDS3, SUFU, SUGCT, SUGP1, SUGT1, SUGT1P3, SULF2, SULT1A2, SULT1C2, SULT6B1, SUMF2, SUN1, SUN2, SUN5, SUOX, SUPT16H, SUPT3H,
SUPT4H1, SUPT7L, SURF1, SURF2, SURF4, SUSD2, SUSD3, SUSD6, SVIL, SVIP, SWAP70, SYCE3, SYK, SYMPK, SYN3, SYNGAP1, SYNJ2, SYNM, SYNPO2, SYNRG, SYS1, SYS1-DBNDD2, SYT12, SYT17, SYT7,
SYT8, SYTL2, TAB1, TACR1, TADA1, TADA2B, TAF10, TAF12, TAF15, TAF1B, TAF1C, TAF1D, TAF3, TAF5, TAF6L, TAF7, TAF8, TAF9, TAFA2, TAFA3, TAFA4, TAGAP, TAGLN, TAMM41, TANGO2,
TANGO6, TARS3, TAS1R1, TAS2R38, TASOR2, TATDN1, TBC1D10A, TBC1D10B, TBC1D14, TBC1D19, TBC1D2, TBC1D20, TBC1D21, TBC1D22B, TBC1D23, TBC1D24, TBC1D2B, TBC1D4, TBC1D7, TBC1D8, TBC1D9, TBC1D9B, TBCC, TBCE, TBL1Y,
TBPL1, TBX1, TBX10, TBX18, TBX21, TBX3, TBX6, TCAF1, TCAIM, TCAM1P, TCAP, TCEA2, TCEA3, TCEAL1, TCEANC2, TCERG1, TCERG1L, TCF12, TCF7L1, TCFL5, TCHP, TCL6, TCN2, TCP11, TCP11L2,
TCTA, TCTN3, TDP1, TDP2, TDRD3, TDRD7, TDRKH, TEAD2, TEAD4, TEC, TECTA, TEDC1, TEDDM1, TEF, TEKT2, TEKT4, TELO2, TEN1, TEN1-CDK3, TENT5A, TERC, TESC, TESK1, TESK2, TESMIN,
TEX11, TEX14, TEX19, TEX22, TEX26, TEX261, TEX264, TEX35, TEX55, TF, TFAM, TFAP2A, TFAP2C, TFAP4, TFB1M, TFDP1, TFE3, TFEB, TFF3, TFG, TFIP11, TGFA, TGFB1, TGFB1I1, TGFB3,
TGFBR2, TGFBRAP1, TGIF2, TGIF2-RAB5IF, TGM2, TGOLN2, TH, THADA, THAP10, THAP11, THAP2, THAP6, THAP8, THBD, THBS1, THBS3, THEM4, THEM6, THOC1, THOC2, THOC5, THRAP3, THRB, THSD1P1, THUMPD1,
THUMPD3, THYN1, TIGD1, TIGD2, TIGD3, TIGD4, TIGD6, TIMCC, TIMELESS, TIMM22, TIMM44, TIMM50, TIMM8B, TINF2, TIPARP, TIPARP-AS1, TIPE2, TIPRL, TJP1, TJP2, TK1, TK2, TKFC, TLCD1, TLCD3B,
TLCD4-RWDD3, TLE1, TLE3, TLL2, TLN1, TLN2, TLR1, TLR10, TLR3, TLR6, TLR9, TM2D2, TM2D3, TM4SF18, TM4SF20, TM4SF5, TM7SF2, TM7SF3, TM9SF3, TMBIM1, TMBIM4, TMBIM6, TMC4, TMC7, TMCC2,
TMCO1, TMCO4, TMCO6, TMED1, TMED3, TMED5, TMED8, TMEM102, TMEM105, TMEM106A, TMEM106B, TMEM106C, TMEM114, TMEM116, TMEM120B, TMEM121, TMEM121B, TMEM123, TMEM127, TMEM128, TMEM131L, TMEM134, TMEM135, TMEM140, TMEM141,
TMEM144, TMEM145, TMEM14A, TMEM150A, TMEM150C, TMEM158, TMEM161A, TMEM167B, TMEM168, TMEM170A, TMEM175, TMEM179B, TMEM18, TMEM184A, TMEM184C, TMEM185A, TMEM185B, TMEM186, TMEM192, TMEM200B, TMEM200C, TMEM201, TMEM205, TMEM208, TMEM216,
TMEM217, TMEM219, TMEM221, TMEM229B, TMEM230, TMEM231, TMEM232, TMEM239, TMEM242, TMEM243, TMEM250, TMEM253, TMEM255A, TMEM258, TMEM260, TMEM266, TMEM267, TMEM272, TMEM31, TMEM33, TMEM38A, TMEM39B, TMEM41A, TMEM41B, TMEM42,
TMEM43, TMEM44, TMEM50A, TMEM50B, TMEM51, TMEM51-AS1, TMEM52, TMEM59, TMEM60, TMEM63A, TMEM63B, TMEM64, TMEM65, TMEM69, TMEM74B, TMEM79, TMEM80, TMEM82, TMEM92, TMEM95, TMOD4, TMPO, TMPRSS9, TMSB15A, TMSB4Y,
TMT1B, TMTC2, TMX1, TMX4, TNFAIP2, TNFAIP3, TNFAIP8, TNFAIP8L2-SCNM1, TNFRSF10C, TNFRSF10D, TNFRSF11A, TNFRSF12A, TNFRSF13C, TNFRSF14, TNFRSF18, TNFRSF19, TNFRSF21, TNFRSF25, TNFRSF6B, TNFSF13, TNFSF13B, TNIK, TNIP2, TNIP3, TNNI2,
TNNT2, TNNT3, TNPO3, TNR, TNRC6B, TNS1, TNS2, TNS3, TNS4, TOB2P1, TOE1, TOM1L1, TOMM20L, TOMM22, TOMM40L, TOMM5, TOMM6, TOMM7, TONSL, TOP2A, TOPBP1, TOR1AIP1, TOR1B, TOR2A, TOR3A,
TOR4A, TOX, TOX3, TOX4, TP53, TP53BP1, TP53BP2, TP53I11, TP53I13, TP53I3, TP53INP2, TPBG, TPD52, TPD52L1, TPD52L2, TPGS1, TPGS2, TPH2, TPI1, TPI1P2, TPM1, TPM4, TPMT, TPPP3, TPR,
TPRA1, TPRG1L, TPRN, TPST1, TPT1, TPTE2P1, TPTE2P6, TPX2, TRA2A, TRA2B, TRABD, TRABD2A, TRADD, TRAF2, TRAF3IP2, TRAF6, TRAM1, TRAM2, TRAPPC1, TRAPPC10, TRAPPC11, TRAPPC12, TRAPPC13, TRAPPC14, TRAPPC2L,
TRAPPC3, TRAPPC4, TRAPPC5, TRAPPC6A, TRAPPC6B, TRAPPC8, TREH, TREX1, TRH, TRIB1, TRIB2, TRIB3, TRIL, TRIM13, TRIM14, TRIM17, TRIM23, TRIM24, TRIM3, TRIM37, TRIM38, TRIM4, TRIM41, TRIM45, TRIM46,
TRIM47, TRIM5, TRIM52, TRIM65, TRIM7, TRIM8, TRIO, TRIP10, TRIP4, TRIR, TRMO, TRMT10A, TRMT11, TRMT112, TRMT13, TRMT2A, TRNP1, TRO, TRPC1, TRPC2, TRPC3, TRPC4, TRPC4AP, TRPC7, TRPM7,
TRPT1, TRPV2, TRRAP, TSACC, TSC2, TSC22D2, TSC22D3, TSEN2, TSEN34, TSEN54, TSFM, TSGA10, TSGA10IP, TSHR, TSKS, TSKU, TSLIG3B, TSLIG3C, TSNAXIP1, TSPAN12, TSPAN14, TSPAN15, TSPAN16, TSPAN2, TSPAN33,
TSPAN6, TSPAN7, TSPEAR, TSPEAR-AS2, TSPOAP1, TSPYL6, TSR1, TSR2, TSSC4, TSSK6, TSTD2, TTC13, TTC14, TTC19, TTC21B, TTC22, TTC28-AS1, TTC3, TTC31, TTC32, TTC33, TTC39B, TTC5, TTC7A, TTC9B,
TTLL1, TTLL10, TTLL11, TTLL12, TTLL13, TTLL3, TTLL4, TTPAL, TTTY14, TTTY15, TTYH1, TTYH2, TUBA1B, TUBB2A, TUBB2B, TUBB3, TUBB4B, TUBB6, TUBBP5, TUBD1, TUBE1, TUBG1, TUBGCP2, TUBGCP3, TUBGCP4,
TUBGCP5, TUBGCP6, TUFM, TUG1, TULP2, TUT4, TUT7, TWF1, TWF2, TWNK, TXLNGY, TXNDC16, TXNDC9, TXNL4A, TXNRD1, TXNRD2, TYRO3, TYSND1, TYW1, TYW1B, TYW2, TYW3, TYW5, U2AF1, U2AF1L4,
U2AF2, UBA6, UBAC1, UBAC2, UBAC2-AS1, UBALD1, UBC, UBE2A, UBE2D1, UBE2D4, UBE2E3, UBE2F, UBE2F-SCLY, UBE2G1, UBE2G2, UBE2H, UBE2L6, UBE2O, UBE2Q1, UBE2Q2P1, UBE2R2, UBE2T, UBE2W, UBE2Z, UBE3A,
UBE3D, UBE4B, UBFD1, UBIAD1, UBL7, UBQLN1, UBQLN3, UBQLN4, UBR2, UBR5, UBR7, UBTD2, UBTF, UBXN1, UBXN10, UBXN4, UCHL3, UCK1, UCKL1, UCN2, UCN3, UCP1, UFD1, UGDH, UGP2,
UGT1A5, UGT2A3, UGT2B15, UGT2B17, UIMC1, ULBP3, ULK3, UMODL1-AS1, UMPS, UNC13D, UNC45A, UNC5CL, UNC79, UNG, UNK, UNKL, UPF1, UPF3A, UPK2, UPK3A, UQCC2, UQCC4, UQCC5, UQCR11, UQCRB,
UQCRC1, UQCRC2, UQCRH, UQCRQ, URGCP, URGCP-MRPS24, URI1, URM1, UROC1, USB1, USF2, USH1G, USO1, USP1, USP12, USP13, USP15, USP16, USP18, USP2, USP22, USP25, USP27X, USP3, USP32,
USP35, USP38, USP4, USP42, USP43, USP47, USP48, USP53, USP7, USPL1, UST, UTP11, UTP14C, UTP23, UTP25, UTP3, UTP6, UVSSA, VAMP3, VAMP4, VASN, VASP, VAV2, VBP1, VCF2,
VCL, VCP, VDAC1, VDAC2, VDR, VEGFA, VEGFD, VEZF1, VEZT, VIM, VIP, VIPAS39, VIRMA, VIT, VKORC1, VMA22, VMO1, VNN1, VNN3P, VPS13A, VPS13C, VPS13D, VPS18, VPS25, VPS26A,
VPS26C, VPS28, VPS33A, VPS35, VPS35L, VPS36, VPS37D, VPS41, VPS4A, VPS4B, VPS72, VPS8, VSIG10L, VSIR, VSNL1, VSTM2B, VSTM2L, VSX1, VTA1, VTI1A, VTI1B, VTN, VTRNA1-1, VTRNA1-2, VWA2,
VWA5B2, VWCE, WAPL, WARS1, WARS2, WASF1, WASHC5, WASL, WBP2, WBP4, WDFY2, WDR18, WDR19, WDR25, WDR26, WDR3, WDR33, WDR38, WDR4, WDR41, WDR45, WDR5, WDR5B, WDR6, WDR62,
WDR7, WDR70, WDR73, WDR74, WDR75, WDR82, WDR86, WDR87, WDR88, WDR89, WDR90, WDR97, WFDC10A, WFDC3, WFDC6, WFDC9, WHRN, WIPF2, WIPF3, WNK1, WNK4, WNT1, WNT10B, WNT11, WNT2B,
WNT7A, WNT7B, WNT8A, WNT9A, WRAP73, WRNIP1, WSCD1, WWC1, WWC2, WWC2-AS2, WWOX, WWTR1-AS1, XDH, XKR8, XKR9, XPNPEP3, XPO5, XPR1, XRCC5, XRN2, XTBD1, XXYLT1, XYLB, YAF2, YAP1,
YARS1, YARS2, YBEY, YBX1, YBX3, YDJC, YIPF3, YJU2, YKT6, YLPM1, YME1L1, YOD1, YPEL2, YPEL5, YTHDC2, YTHDF1, YTHDF2, YWHAB, YWHAG, YY1, ZACN, ZAR1L, ZBBX, ZBED11, ZBED3,
ZBTB11, ZBTB14, ZBTB17, ZBTB21, ZBTB33, ZBTB34, ZBTB39, ZBTB4, ZBTB40, ZBTB42, ZBTB45, ZBTB47, ZBTB48, ZBTB6, ZBTB7B, ZC3H10, ZC3H12A, ZC3H12C, ZC3H12D, ZC3H13, ZC3H7A, ZC3H7B, ZC3HAV1, ZC3HAV1L, ZC4H2,
ZCCHC12, ZCCHC18, ZCCHC3, ZCCHC4, ZCCHC8, ZCCHC9, ZDHHC1, ZDHHC13, ZDHHC16, ZDHHC18, ZDHHC22, ZDHHC6, ZDHHC8, ZDHHC8BP, ZEB1, ZEB1-AS1, ZEB2, ZEB2-AS1, ZFAND4, ZFAND5, ZFAND6, ZFC3H1, ZFHX3, ZFP14, ZFP36L1,
ZFP36L2, ZFP42, ZFP62, ZFP64, ZFP69B, ZFP91, ZFP91-CNTF, ZFPM1, ZFTA, ZFTRAF1, ZFX, ZFY, ZFYVE16, ZFYVE19, ZFYVE28, ZFYVE9, ZGPAT, ZGRF1, ZHX1, ZHX1-C8orf76, ZHX2, ZIC2, ZKSCAN1, ZKSCAN2, ZMIZ1,
ZMYM2, ZMYM3, ZMYM4, ZMYND10, ZMYND12, ZNF114, ZNF133, ZNF14, ZNF140, ZNF142, ZNF143, ZNF180, ZNF181, ZNF184, ZNF185, ZNF2, ZNF20, ZNF202, ZNF212, ZNF219, ZNF22, ZNF22-AS1, ZNF221, ZNF224, ZNF225,
ZNF23, ZNF234, ZNF236, ZNF248, ZNF25, ZNF250, ZNF251, ZNF252P, ZNF252P-AS1, ZNF256, ZNF263, ZNF266, ZNF268, ZNF274, ZNF277, ZNF280A, ZNF280B, ZNF280C, ZNF281, ZNF282, ZNF3, ZNF304, ZNF319, ZNF322, ZNF324,
ZNF335, ZNF337, ZNF34, ZNF341, ZNF343, ZNF346, ZNF354A, ZNF366, ZNF383, ZNF384, ZNF385D, ZNF398, ZNF41, ZNF416, ZNF417, ZNF425, ZNF436, ZNF436-AS1, ZNF438, ZNF439, ZNF440, ZNF442, ZNF443, ZNF445, ZNF449,
ZNF460, ZNF48, ZNF480, ZNF487, ZNF490, ZNF491, ZNF503, ZNF503-AS1, ZNF503-AS2, ZNF511, ZNF516, ZNF518A, ZNF525, ZNF526, ZNF527, ZNF528, ZNF543, ZNF544, ZNF548, ZNF551, ZNF554, ZNF555, ZNF560, ZNF564, ZNF566,
ZNF568, ZNF572, ZNF573, ZNF576, ZNF580, ZNF582, ZNF584, ZNF585A, ZNF589, ZNF592, ZNF593, ZNF594, ZNF595, ZNF607, ZNF611, ZNF613, ZNF616, ZNF618, ZNF619, ZNF620, ZNF622, ZNF627, ZNF638, ZNF639, ZNF648,
ZNF649, ZNF652, ZNF664, ZNF664-RFLNA, ZNF670, ZNF670-ZNF695, ZNF674, ZNF684, ZNF687, ZNF69, ZNF691, ZNF692, ZNF697, ZNF7, ZNF70, ZNF700, ZNF703, ZNF706, ZNF718, ZNF737, ZNF746, ZNF747, ZNF76, ZNF761, ZNF763,
ZNF764, ZNF765, ZNF767P, ZNF768, ZNF77, ZNF771, ZNF772, ZNF775, ZNF777, ZNF778, ZNF781, ZNF783, ZNF785, ZNF786, ZNF787, ZNF788P, ZNF791, ZNF805, ZNF808, ZNF814, ZNF821, ZNF829, ZNF833P, ZNF837, ZNF839,
ZNF841, ZNF843, ZNF853, ZNF860, ZNF878, ZNF883, ZNF92, ZNHIT1, ZNHIT2, ZNHIT6, ZNRD2, ZNRF1, ZNRF2, ZPBP, ZRANB2, ZRANB3, ZSCAN10, ZSCAN12, ZSCAN2, ZSCAN20, ZSCAN21, ZSCAN25, ZSCAN29, ZSWIM6, ZSWIM7,
ZSWIM8, ZW10, ZXDB, ZXDC, ZYX, ZZZ3

Gene list: CTCF_HepG2_hg19_1
